# BIOCARTA_ION_PATHWAY

Organism: Homo sapiens
Source: MSigDB C2, Enrichment Map gene sets

Genes (5):
P2RY2, PLCG1, PRKCA, PRKCB, PTK2B
